Organism: Homo sapiens
Source: Harmonizome dataset GeneSigDB Published Gene Signatures
Set type: PubMedID
Association: gene-PubMedID associations by PubMedID of publication reporting gene signature
Measurement: association by data aggregation

Genes (50):
- GULOP (gulonolactone (L-) oxidase, pseudogene)
- HGD (homogentisate 1,2-dioxygenase)
- EPHX2 (epoxide hydrolase 2)
- CP (ceruloplasmin)
- SERPINA1 (serpin family A member 1)
- HP (haptoglobin)
- SLC38A4 (solute carrier family 38 member 4)
- APOA1 (apolipoprotein A1)
- IGFBP2 (insulin like growth factor binding protein 2)
- RELN (reelin)
- LECT2 (leukocyte cell derived chemotaxin 2)
- CXCL12 (C-X-C motif chemokine ligand 12)
- UGT2B7 (UDP glucuronosyltransferase family 2 member B7)
- SLCO1B3 (solute carrier organic anion transporter family member 1B3)
- FABP1 (fatty acid binding protein 1)
- AADAC (arylacetamide deacetylase)
- BHMT (betaine--homocysteine S-methyltransferase)
- CDH2 (cadherin 2)
- ORM1 (orosomucoid 1)
- SLC2A2 (solute carrier family 2 member 2)
- CYP2F1 (cytochrome P450 family 2 subfamily F member 1)
- UPB1 (beta-ureidopropionase 1)
- SLC10A1 (solute carrier family 10 member 1)
- CLEC4F (C-type lectin domain family 4 member F)
- ABCB11 (ATP binding cassette subfamily B member 11)
- AHSG (alpha 2-HS glycoprotein)
- ERAS (ES cell expressed Ras)
- APOB (apolipoprotein B)
- CLDN2 (claudin 2)
- F5 (coagulation factor V)
- HSD11B1 (hydroxysteroid 11-beta dehydrogenase 1)
- AMBP (alpha-1-microglobulin/bikunin precursor)
- TDO2 (tryptophan 2,3-dioxygenase)
- CFH (complement factor H)
- FETUB (fetuin B)
- PHYH (phytanoyl-CoA 2-hydroxylase)
- AKR1D1 (aldo-keto reductase family 1 member D1)
- TFR2 (transferrin receptor 2)
- UGT2A3 (UDP glucuronosyltransferase family 2 member A3)
- ITIH3 (inter-alpha-trypsin inhibitor heavy chain 3)
- TTR (transthyretin)
- IGFBP1 (insulin like growth factor binding protein 1)
- FMO5 (flavin containing dimethylaniline monoxygenase 5)
- RGN (regucalcin)
- CPS1 (carbamoyl-phosphate synthase 1)
- CDO1 (cysteine dioxygenase type 1)
- MASP2 (MBL associated serine protease 2)
- CYP1A2 (cytochrome P450 family 1 subfamily A member 2)
- GLYAT (glycine-N-acyltransferase)
- FBP1 (fructose-bisphosphatase 1)

Gene list: 18218118-Table3
Study: PMID:18218118
Link: http://genesigdb.org/genesigdb/signaturedetail.jsp?signatureId=18218118-Table3
